# NFXL1 (nuclear transcription factor, X-box binding like 1)

Organism: Homo sapiens
Source: ChEA3 tissue library, lymphatic
Content: genes co-expressed with the factor in samples of this tissue

Co-expressed genes (300):
CMTM6, LATS1, IL17RE, EIF4EP2, DCUN1D1, TMEM216, SUMO4, TBC1D31, TAF1B, PIGV, C5orf22, CTD-3214H19.4, AQR, SLC25A40, SH2D1B, PTGDR, TMEM229B, ATPSCKMT, RBPJ, RIOK3, XIAP, LIN54, RP11-51L5.5, KLHL27, C1GALT1,
EMBP1, PIGM, PRAM1, HELZ, ARMC8, STX17, ASTE1, YWHAZ, KLHL28, EXOC2, TXK, FAM120B, KRT83, UEVLD, RP11-628J14.1, RP11-5N19.3, DCAF1, TAPBP, SELPLG, MTHFD2P1, KIT, CNEP1R1, STN1, ARL6IP6, TRGC1,
TMIGD2, CCDC134, RAPGEF6, EEF1AKMT3, RPUSD3, KLRB1, CORO2A, RPA1, NCR1, IL2RG, FAM169A, SLC4A10, SIGLEC7, SLA, RAD51L3-RFFL, RP11-217O12.1, INTS7, ELOVL6, PIK3R4, TMEM106B, KRT86, ZNF2, BIN2, IL12RB1, UBE3B,
EYA3, GPR68, FAM185A, NHLRC4, JAGN1, SMIM12, CTD-3006G17.2, MPZL3, CD164, ZNF81, RORC, TEX30, RNF34, RNF4, FUT7, PREX1, PTPN4, EPSTI1, CD58, SLFN12L, ZNF630, RP11-204C16.4, BMAL1, SPIN2B, PRH1,
PIGS, VTA1, RP11-452D12.1, CSF2, ATP8B4, AP000350.10, GLIPR2, KRT85, CD96, INPP5B, LST1, RP11-153M7.3, C4orf33, TPMT, DLX6, DCPH1, TADA1, RCBTB2, KRT81, CDC42, CTC-512J14.7, CD300C, ZNF724, NCR2, CDKAL1,
DCAF11, ZNF565, SNHG33, POLR3C, GTPBP8, TMEM164, ELP1, CRACR2A, TRGV9, DACH2, IL4I1, GDAP2, RUNX2, AC092881.1, GPHRA, RP11-504G3.4, CENPK, CD40LG, DAZAP2, HPS3, ST20-MTHFS, IFITM1, LTA4H, DHX35, DHX8,
AC006014.7, IRF1, TSPYL4, SAMTOR, COL4A4, BCAS1, TEC, TRDC, TRGV7, MSANTD4, SF3A3P2, PTPN7, TMEM234, HCG4P7, CTD-3148I10.9, BANF1P3, CLIC3, SCYL3, ANO7, ZBTB16, NOD2, KLHL7, TOR1A, PAK2, RP11-705C15.2,
SLFNL1, RP11-295B17.6, POM121L14P, GALC, UBXN2B, SUPT3H, RP4-742C19.12, DTX2P1, DOK1, TIAM1, CATSPER1, ZNF230, MMS22L, BLM, SDR42E1, CBLB, TNFSF14, TMEM41B, PPIAP2, KB-1396H2.2, SPDYE21, ZFP36L1, STAT1, ODAPH, FTH1P24,
NEK10, KAT7, METTL15P1, GOT2P3, B3GNT8, RP11-673D15.8, RP11-364M6.1, LIF, PDE6G, SEPSECS, FUT8, UCP2, RP3-415N12.1, CDKL4, MAK, CNOT9, RPS6KA5, CEP57L1, FAAP24, TYRO3P, POGLUT2, TSNAX, STK26, FBXO42, PPIAP15,
ACTG1P11, ACTG1P2, MAPKAPK3, RP11-737O24.3, ZNF687, HCFC1, IL18RAP, ANKMY2, AC254944.1, ABHD13, STAT4, AP000295.9, FAM227B, RP5-979D14.1, CEP20, IGHEP2, CBLL1, EFCAB8, KARS1P1, SPDYE8, ARHGEF6, IPCEF1, FAM217B, ARL6IP5, MYD88,
TMEM187, INPP4B, LGI1, RP11-115A14.1, PPCDC, GCSAML, RPA2, CTD-3035D6.1, FANCD2OS, TSPAN19, AC096949.1, ZNF597, TTC31, ACTBP7, PPP1R9A, IL18R1, NIM1K, EEF1B2P4, AK3P5, AC111200.2, RPL3L, B3GALT5, SUOX, IPO7P1, BIVM,
C8orf76, RPL7P49, RPAP3, OSM, ZNF79, COMMD2, FRG1EP, CTC-559E9.6, GIT2, MYO1F, CDC20B, CS, GGNBP1, RP11-420H19.3, TUBGCP4, IFNL1, ETV7, PTPN22, NCR3, STYX, PIGC, TOE1, EEF1A1P14, ARHGAP9, CHAF1B
